HNF4G (hepatocyte nuclear factor 4 gamma)
Homo sapiens, ChEA3 tissue library, lung

Content: genes co-expressed with the factor in samples of this tissue

Co-expressed genes (300):
ZNF587B, PSMB7, BRCA1, POLR3K, B3GALT5, RPL7, SEC61G, RP11-820K3.3, UROS, NEDD8-MDP1, RP11-1109M24.13, RP4-796I17.5, RHBG, UNGP1, MTND2P24, CHMP4C, STEEP1, TPD52, POLR2M, SERBP1P1, DNAAF10, COPS5, MTHFR, APEX2, TBK1,
PLS1, SYT17, TMC7, XRN2, NUFIP1, BIVM, CCNP, WDR59, FANCE, APELA, PSPH, SLC37A3, CD2AP, LANCL2, MTCO1P53, SLC25A41, NAP1L6P, DNAJC22, PIP4K2C, EGFR, ATP6V1C1, VOPP1, TBC1D20, FAIM, MRPS28,
NRIP1, UPB1, MED15P9, NPAP1P2, DNAAF5, NETO2, RUSC1, CDK4, TBC1D30, ADSL, NICN1, RP11-758M4.3, MCCC2, RPL7P9, MAP3K9, ZNF577, GALNT9, TOM1L1, SUN3, GNPNAT1, MRPS17, DSG2, ASPH, SLC35F2, DNAJC7,
MRPS7, MRPL48, CRIPTO, CCT6A, HEATR4, DDX50P1, GEMIN6, MET, HES2, NUDT6, SGK2, SLC10A5, UNC93A, RSL1D1, BZW2, PSMB5, RPE65, AGR2, RP11-1109M24.14, DNAJC12, NRK, OR10V3P, AK4, ZNF101, CLDN12,
TRNP1, DPY19L1, RPF2, TOX3, PPA2, CTD-2192J16.17, L3MBTL4, TMX2, BHMT2, CLDN19, UMPS, MRPL58, DEPDC1, ZNF232, GGCT, DGCR8, PHKA1, TIMCC, OS9, FBXO46, RP11-568A7.1, AC113404.1, POF1B, PRKXP1, PAWR,
EXO5, GALNT7, RPE, NAA15, WDR73, ARFGEF1, EFCAB5, PDHX, TSR1, CASQ1, ASCC3, FAM50A, F8A1, PGAM5, ANKRD26, CEP250, AZIN1, ATP5MF, GOLM1, FER1L4, ZBP1, CHD7, CYCSP6, TMEM92, CNGA1,
INAVA, KCNAB3, CSTF2, CEP89, EIF6, TMT1B, MALSU1, PNPO, SHOC1, CRYGS, EPS8L3, CTD-2528L19.3, COQ4, PTCD2, MSRB2, PALM, DARS2, HOOK1, ZNF575, RP1-217P22.2, ERO1A, RP11-407N17.3, PLEKHG3, STAG3L4, SORD,
MRPS35, GNS, TIGD7, JPT1, EIF2S3, JPT2, F2RL1, MSL3B, SH3RF2, HAVCR1, GINS1, CDH17, NUP62CL, DDX56, MRPL19, RP11-637O19.3, BCL2L15, CHCHD2, RHPN2, ZNG1F, XAGE1A, NDC1, RP11-457K10.2, MRPL21, TRIM6,
MIS18A, BRI3BP, PAPOLA, PRR11, AIFM1, EIF1AD, VAX1, RP11-428G5.7, CEP135, SLC44A5, RFC2, ANOS2P, ECT2, SNX5, C19orf47, PPM1H, MRPL53, EXOSC5, GAD1, SHCBP1, ZNF772, SERBP1, STEAP1, RP4-595K12.2, XRCC4,
PHB1, MRM3, AJUBA, COX19, NME1, TCEA1, PCDHA11, AATF, SLC38A6, NTAQ1, PNISR, PNO1, XAGE1B, MRPL45, CCDC28A-AS1, HIF1A, ATP5MC1, PRMT3, TOP2A, BAIAP2L1, ABCE1, PTK6, EIF3B, LGR4, FAM199X,
RPL35P8, PSMG3, TUBB4A, SLC25A5, UBE2W, SVOP, HIBCH, UTP25, KLHL23, TSPAN6, BMAL2, NIFK, MTREX, RPP30, RP11-542C16.2, FRMD5, ATP5MJ, SH3GL1, CEP72, CENPI, TIMM10, KRT80, WDR12, SLC3A1, PSMC4,
SLC25A39, TIMM17A, RLIM, PGM2, MTIF2, UGDH, HIBADH, ABC7-481722F1.1, STAU2, CCZ1B, DDX10, NOP16, DHODH, ATF4P1, ATF4P2, AVL9, HMMR, SLC39A11, EPB41L4B, TM4SF18, INTS8, CCT2, THOC3, PCDH11Y, SMIM15
